Organism: Danio rerio
Source: Gene Ontology annotations
Aspect: biological process
Evidence codes: IEA electronic annotation

Genes annotated directly: involved in, IEA (5):
- mtrf1l
- mtrfr (mitochondrial translation release factor in rescue)
- etf1b
- mrpl58 (mitochondrial ribosomal protein L58)
- mtrf1

GO term: translational termination
The process resulting in the release of a polypeptide chain from the ribosome, usually in response to a termination codon (UAA, UAG, or UGA in the universal genetic code).
Identifier: GO:0006415
Synonyms: translation termination; translational complex disassembly
Parent terms: is a protein-containing complex disassembly; part of translation
Child terms with annotated genes: mitochondrial translational termination (2)
